# Cones, Retina

Organism: Macaca fascicularis
Source: singleCellBase
Tissue: Retina

Markers, PMID 30712875 (9):
OPN1MW3 OPN1MW PDE6H GT2 GNGT2 ARR3 RCVRN GUCA1A OPN1SW

Subtypes: Cone photoreceptors
Papers: Molecular Classification and Comparative Taxonomics of Foveal and Peripheral Cells in Primate Retina
